# oxidoreductase activity, acting on the CH-CH group of donors

Organism: Rattus norvegicus
Source: Gene Ontology annotations
Aspect: molecular function
Evidence codes: IEA electronic annotation; ISO sequence orthology

Catalysis of an oxidation-reduction (redox) reaction in which a CH-CH group acts as a hydrogen or electron donor and reduces a hydrogen or electron acceptor.

Genes annotated directly (1):
- Cox15 (cytochrome c oxidase assembly factor COX15): enables, IEA; ISO

Genes annotated directly: enables, IEA (24):
Acad10, Acad11, Acad8, Acad9, Acadl, Acadm, Acads, Acadsb, Acadvl, Acox1, Acox2, Acox3, Acoxl, Dhodh, Dpyd, Gcdh, Ivd, Sdha, Srd5a1, Srd5a2, Srd5a3, Tecr, Tecrl, Tecrl2

Further genes annotated to more specific terms (40):
Akr1c1 Fasn Sdhb Akr1c2 Ptges2 Sdhc Ppox Retsat Dhrsx Decr1 Tbxas1 Ptgr2 Tm7sf2 Dus1l Dus2 Blvrb Dhcr7 Sdhd Dus4l Ptgr3 Rsad1 Cpox Akr1b1 Decr2 Dhcr24
Dhdh Crat Akr1c3 Lbr Pecr Mecr Acaa1a AABR07021955.1 Dus3l Cyp2s1 Ptgr1 ENSRNOG00000064875 Akr1d1 Blvra Bdh2

Identifier: GO:0016627
Parent terms: is a oxidoreductase activity
Child terms with annotated genes: succinate dehydrogenase activity (4); dihydroorotate dehydrogenase activity (1); oxidoreductase activity, acting on the CH-CH group of donors, NAD or NADP as acceptor (38); oxidoreductase activity, acting on the CH-CH group of donors, oxygen as acceptor (9); oxidoreductase activity, acting on the CH-CH group of donors, quinone or related compound as acceptor (5); steroid dehydrogenase activity, acting on the CH-CH group of donors (4); all-trans-retinol 13,14-reductase activity (1); oxidoreductase activity, acting on the CH-CH group of donors, with a flavin as acceptor (11); protoporphyrinogen oxidase activity (1)
